Zbtb38 (zinc finger and BTB domain containing 38)
Mus musculus, TFLink, small- and large-scale evidence

Targets (1):
- Myog (myogenin)
